Set: GOBP_PURINE_NUCLEOSIDE_MONOPHOSPHATE_METABOLIC_PROCESS
Species: Homo sapiens
Database: MSigDB 2026.2.Hs, GO biological process
Description: purine nucleoside monophosphate metabolic process
Exact source: GO:0009126

Members (46):
AMPD1, NT5DC4, NUDT2, GMPS, NT5C1B, GMPR2, ADSS1, ADK, AMPD2, NT5M, AMPD3, PAICS, PFAS, ADA, GUK1, ATIC, MPP1, AK2, MAGI3, DLG1, AK1, PPAT, PNP, NT5C1A, AK3,
ADSS2, DCK, GART, XDH, TK2, IMPDH1, DLG2, TJP2, CARD11, DGUOK, AK4, APRT, HPRT1, IMPDH2, NT5C, ADSL, NT5C2, GDA, CASK, DNPH1, NT5E
